Organism: Homo sapiens
Source: Harmonizome
Statements describing functions of genes distilled from biomedical publications

cytokeratin18: CALB2, IL33R, KRT18, MUC1, MUC16, MUC4
proamphiregulin: AREG, LMNA
tob2: BTG1, BTG2, KMT2A, MIR378A, TOB1, TOB2
  transducer of ERBB2, 2. TOB2 belongs to the TOB (see TOB1; MIM 605523)/BTG1 (MIM 109580) family of antiproliferative proteins, which are involved in the regulation of cell cycle progression.[supplied by OMIM, Apr 2004] (NCBI Entrez Gene Database, 10766)
sfmbt1: IGF1, KDM1A, SFMBT1, SLC4A4, WWOX
  Scm-like with four mbt domains 1. This gene shares high similarity with the Drosophila Scm (sex comb on midleg) gene. It encodes a protein which contains four malignant brain tumor repeat (mbt) domains and may be involved in antigen recognition. [provided by RefSeq, Jun 2012] (NCBI Entrez Gene Database, 51460)
xcmediated: IGF1, SLC7A11, TGFB1
betasecretase1: ALOX12, BACE1
azin2: AZIN2, ODC1
d147h: ARF6, TBC1D24
antiapoptoticcytoprotective: BAD, PRKG1
nbas: ALK, DHX34, FHIT, NBAS, PTPRD, TENM4
  neuroblastoma amplified sequence. This gene encodes a protein with two leucine zipper domains, a ribosomal protein S14 signature domain and a Sec39 like domain. The protein is thought to be involved in Golgi-to-ER transport. Mutations in this gene are associated with short stature, optic nerve atrophy, and Pelger-Huet anomaly. [provided by RefSeq, Oct 2012] (NCBI Entrez Gene Database, 51594)
gpr107: GPR107, GPR108
  G protein-coupled receptor 107.  (NCBI Entrez Gene Database, 57720)
ak8: AK7, AK8
  adenylate kinase 8.  (NCBI Entrez Gene Database, 158067)
foxo6: FOXO6, MYC
chippmet1ala142del: KRT14, KRT5, STUB1
mlk4: MAP3K21, TLR4
xq263: GPR101, MIR424, PHF6
eif3e: EIF3A, EIF3E, EIF4G1
  eukaryotic translation initiation factor 3, subunit E.  (NCBI Entrez Gene Database, 3646)
agxt: AGXT, HSP90AA1, HSPA8
  alanine-glyoxylate aminotransferase. This gene is expressed only in the liver and the encoded protein is localized mostly in the peroxisomes, where it is involved in glyoxylate detoxification. Mutations in this gene, some of which alter subcellular targetting, have been associated with type I primary hyperoxaluria. [provided by RefSeq, Jul 2008] (NCBI Entrez Gene Database, 189)
xrcc1dna: LIG3, PARP1, XRCC1
ifna2: CXCL8, EIF2AK2, IFNA2, IFNA8, MYD88, PRKDC
  interferon, alpha 2. This gene is a member of the alpha interferon gene cluster on chromosome 9. The encoded protein is a cytokine produced in response to viral infection. Use of the recombinant form of this protein has been shown to be effective in reducing the symptoms and duration of the common cold. [provided by RefSeq, Jun 2011] (NCBI Entrez Gene Database, 3440)
lkb1independent: ATM, IGF1, PRKAA1, STK11
xassociated: APOE, FMR1, GRM5, IL10, SLC1A3
mettl22: KIN, METTL22
  methyltransferase like 22.  (NCBI Entrez Gene Database, 79091)
ganab: GANAB, HSPD1
  glucosidase, alpha; neutral AB.  (NCBI Entrez Gene Database, 23193)
adh1c: ADH1B, ADH1C, ALDH2, UGT1A1
slc41a1: RAB29, SLC41A1
  solute carrier family 41 (magnesium transporter), member 1.  (NCBI Entrez Gene Database, 254428)
leukoencephalopathies: CSF1R, CXCL12, TUBB4A
xxa: F10, F2R, F2RL1
dmb: HLA-DMA, HLA-DMB
kdm4d: KDM4D, PARP1
  lysine (K)-specific demethylase 4D.  (NCBI Entrez Gene Database, 55693)

Collection: GeneRIF Biological Term Annotations
